Phenotype: abnormal renal reabsorption
Species: Mus musculus
Database: Mouse Genome Informatics, Mammalian Phenotype annotations of single-gene genotypes
Description: any anomaly in the two-step process beginning with the active or passive extraction of substances (such as water, glucose, oligopeptides, amino acids, sodium (Na+) and other ions) from the renal tubule fluid into the renal interstitium, and the subsequent transport of these substances out of the renal interstitium back into the bloodstream; reabsorption begins in the proximal convoluted tubules and continues in the loop of Henle, distal convoluted tubules, and collecting tubules
Identifier: MP:0010107
Synonyms: abnormal kidney reabsorption; abnormal kidney reuptake; abnormal kidney uptake; abnormal nephron absorption; abnormal renal reuptake; abnormal renal uptake
Parent terms: is a abnormal kidney physiology
Child terms with annotated genes: abnormal renal water reabsorption (6); abnormal renal sodium reabsorption (4); abnormal renal phosphate reabsorption (3); abnormal renal calcium reabsorption (4); abnormal renal protein reabsorption (4); abnormal renal glucose reabsorption (4)

Genes whose perturbation gives this phenotype (18):
- Nos1 (nitric oxide synthase 1, neuronal): Nos1<tm1Plh>/Nos1<tm1Plh> PMID:10966931
- Slc4a9 (solute carrier family 4, sodium bicarbonate cotransporter, member 9): Slc4a9<tm1Doel>/Slc4a9<tm1Doel> PMID:23610411
- Slc2a9 (solute carrier family 2 (facilitated glucose transporter), member 9): Slc2a9<tm1.2Thor>/Slc2a9<tm1.2Thor> PMID:19706426
- Slc4a4 (solute carrier family 4 (anion exchanger), member 4): Slc4a4<tm1.1Slin>/Slc4a4<tm1.1Slin> PMID:21228764
- Cldn2 (claudin 2): Cldn2<tm1Muto>/Cldn2<tm1Muto> PMID:20385797
- Slc9a3 (solute carrier family 9 (sodium/hydrogen exchanger), member 3): Slc9a3<tm1Ges>/Slc9a3<tm1Ges> PMID:9662405
- Nphs1 (nephrosis 1, nephrin): Nphs1<tm1.1Tbh>/Nphs1<tm1.1Tbh> PMID:27430022
- Slc15a2 (solute carrier family 15 (H+/peptide transporter), member 2): Slc15a2<tm1Dan>/Slc15a2<tm1Dan> PMID:12697824
- Cldn16 (claudin 16): Cldn16<tm1.1Dmu>/Cldn16<tm1.1Dmu> PMID:20147368
- Slc13a1 (solute carrier family 13 (sodium/sulfate symporters), member 1): Slc13a1<tm1Mark>/Slc13a1<tm1Mark> PMID:14578452; Slc13a1<tm1Mark>/Slc13a1<+> PMID:14578452
- Kirrel1 (kirre like nephrin family adhesion molecule 1): Kirrel1<tm1.2Geno>/Kirrel1<tm1.2Geno> PMID:27430022
- Cldn4 (claudin 4): Cldn4<tm1.1Yham>/Cldn4<tm1.1Yham> PMID:23284964
- Whamm (WAS protein homolog associated with actin, golgi membranes and microtubules): Whamm<tm1b(KOMP)Wtsi>/Whamm<tm1b(KOMP)Wtsi> PMID:38598293
- Slc22a12 (solute carrier family 22 (organic anion/cation transporter), member 12): Slc22a12<tm1Oka>/Slc22a12<tm1Oka> PMID:20544513
- Slc12a1 (solute carrier family 12, member 1): Slc12a1<tm2Haca>/Slc12a1<tm2Haca> PMID:17215439
- Slc6a18 (solute carrier family 6 (neurotransmitter transporter), member 18): Slc6a18<tm1Mca>/Slc6a18<tm1Mca> PMID:15121838
- Slc22a5 (solute carrier family 22 (organic cation transporter), member 5): Slc22a5<jvs>/Slc22a5<jvs> PMID:8155735
- Slc5a10 (solute carrier family 5 (sodium/glucose cotransporter), member 10): Slc5a10<tm1Csk>/Slc5a10<tm1Csk> PMID:23451068

Further genes annotated to more specific terms (16):
Adcy6, Akr1b1, Cav1, Clcn5, Cyp4a10, Fgf23, Hnf1a, Kcnk1, Kcnma1, Lrrc55, Nppa, Nr3c2, Phex, Slc5a1, Slc5a2, Trpv5
